Organism: Xenopus tropicalis
Source: Gene Ontology annotations
Aspect: biological process
Evidence codes: IBA biological aspect of ancestor; IEA electronic annotation

Genes annotated directly (3):
- agtrap (angiotensin 2 receptor associated protein): involved in, IBA
- lnpep (leucyl/cystinyl aminopeptidase): involved in, IBA
- uts2b (urotensin 2B): acts upstream of or within, IEA | involved in, IBA

Genes annotated directly: acts upstream of or within, IEA (11):
ednra uts2r uts2rl ren agtr2 uts2rl2 corin ednrb2 uts2rl3 uts2 ednrb

Further genes annotated to more specific terms (25):
ace ace2 adm adrb1 adrb2 agt anpep avpr1a avpr1b avpr2 avpr2c bmpr2 edn1 edn2 edn3 enpep glp1r id2 LOC116412276 npff nppb oxtr prcp tac3 tbxa2r

GO term: regulation of blood pressure
Any process that modulates the force with which blood travels through the circulatory system. The process is controlled by a balance of processes that increase pressure and decrease pressure.
Identifier: GO:0008217
Synonyms: blood pressure regulation
Parent terms: is a regulation of biological quality; part of blood circulation
Child terms with annotated genes: regulation of systemic arterial blood pressure (20); regulation of lung blood pressure (1); negative regulation of blood pressure (5); positive regulation of blood pressure (6)
